Organism: Homo sapiens
Source: miEAA, NPInter mature

microRNAs (6):
- hsa-miR-370-3p
- hsa-miR-4782-5p
- hsa-miR-28-3p
- hsa-miR-31-5p
- hsa-miR-494-3p
- hsa-miR-433-3p

microRNA set: NONHSAG034372
